Experiment (factor, cell type, genome): ELF1 A549 HG19
Species: Homo sapiens
Database: ChEA3, ENCODE ChIP-seq library
Content: genes bound by the factor in one ENCODE ChIP-seq experiment

Putative targets (1561):
AADAT, AARS2, AARSD1, AATF, ABCB7, ABCB8, ABCD4, ABRAXAS2, ABT1, ACAD10, ACBD3, ACBD5, ACIN1, ACOT8, ACOX3, ACTR3, ADAT2, ADCK1, ADPRS, AEN, AFG1L, AGBL2, AGBL3, AGGF1, AGL,
AIP, AKAP10, AKAP17A, AKIRIN1, ALAD, ALDOA, ALG10B, ALG8, ALKBH1, ALKBH3, ALKBH4, ALPK1, ANAPC2, ANAPC4, ANKS3, ANKZF1, ANXA4, AP1G1, AP2B1, AP5M1, AP5Z1, APBB3, APH1A, APOBEC3B, APPL2,
APTX, AQR, ARAF, AREL1, ARF3, ARFGAP1, ARFIP1, ARFIP2, ARFRP1, ARHGEF18, ARIH2, ARL8B, ARMCX5-GPRASP2, ARPC1A, ARRDC2, ARV1, ASAH1, ASB1, ASCC2, ASH2L, ASTE1, ATF6, ATF6B, ATG13, ATG16L1,
ATG4A, ATG4B, ATP1A1-AS1, ATP2B4, ATP5MK, ATP5PD, ATP6V0D1, ATP6V0E1, ATP6V1D, ATP6V1E1, ATP6V1H, ATPAF2, ATR, ATXN7L3B, AURKA, AURKAIP1, AVL9, AZIN1, B3GAT3, B9D2, BAG4, BAG5, BAP1, BBS10, BCL2L2,
BCL2L2-PABPN1, BCLAF1, BDNF-AS, BFAR, BLOC1S3, BLOC1S4, BLOC1S5, BLOC1S5-TXNDC5, BLOC1S6, BNIP1, BOD1L1, BORCS5, BRCA1, BRCA2, BRF2, BTBD1, BTF3, BUB3, BUD13, C1QBP, C1RL, C2CD3, C2CD5, CAGE1, CALR3,
CALU, CANT1, CASC2, CC2D1B, CCAR2, CCDC117, CCDC121, CCDC137, CCDC191, CCDC25, CCDC28A, CCDC51, CCDC71, CCDC77, CCDC80, CCDC82, CCDC9, CCNB1, CCP110, CCT2, CCT4, CCT5, CCT6B, CCT7, CCT8,
CCZ1, CCZ1B, CD46, CD63, CDC123, CDC37L1, CDC42, CDCA5, CDCA8, CDK11A, CDK11B, CDK12, CDK20, CDK5RAP1, CDK5RAP3, CDK7, CDK9, CDKAL1, CDKL3, CEBPZ, CENPC, CENPL, CENPQ, CEP120, CEP152,
CEP164, CEP290, CEP83, CERT1, CES2, CFAP36, CFAP53, CFAP57, CFL1, CGGBP1, CHCHD2, CHCHD5, CHD8, CHEK2, CHERP, CHM, CHMP1A, CHMP1B, CHMP2A, CHMP6, CHPF2, CHTF8, CHUK, CIAO2A, CIAO2B,
CIAPIN1, CLDN12, CLEC16A, CLN3, CLNS1A, CLP1, CLUHP3, CMC1, CNDP2, CNOT10, CNPPD1, CNST, COA3, COA4, COA5, COA8, COASY, COG1, COG2, COG3, COG8, COMMD2, COMMD4, COMMD9, COPB1,
COPB2, COPG1, COPS2, COPS5, COPS7B, COPS9, COPZ1, COQ10A, COQ10B, COQ3, COQ4, COQ5, COQ9, COX10, COX16, COX17, COX5B, COX6B1, COX8A, CPNE1, CPOX, CRADD, CRB3, CREB3, CREBZF,
CREM, CRLF3, CSNK1G3, CSTF1, CSTF3, CTDSPL2, CTNNBL1, CTNS, CTTN, CTU1, CUEDC1, CUL2, CUL7, CUL9, CWC15, CWC25, CWF19L1, CWF19L2, CYB561D1, CYB561D2, CYB5B, CYB5R4, DAGLB, DARS2, DBF4B,
DBNL, DBR1, DBT, DCAF10, DCAF11, DCAF12, DCAF5, DCAF7, DCP1A, DCTN5, DCTN6, DDOST, DDX1, DDX19A, DDX19B, DDX21, DDX23, DDX39A, DDX46, DDX47, DELE1, DENND1B, DENR, DFFA, DGUOK,
DHDDS, DHPS, DHRS12, DHX15, DHX34, DHX37, DHX38, DIAPH1, DMAP1, DNAH7, DNAJA1, DNAJB9, DNLZ, DNM1L, DNTTIP2, DPAGT1, DPH2, DPH3, DPH7, DPP3, DRC4, DRG2, DSTYK, DTYMK, DUS2,
DUSP12, DYNC1LI1, DYNC2I2, DYNLL1, DYNLT2, DZIP3, E2F4, E2F6, E2F8, EAF1, EAPP, ECD, ECH1, EDEM2, EDEM3, EEF1B2, EFCAB7, EFHC1, EIF2A, EIF2B1, EIF2D, EIF3D, EIF3G, EIF3H, EIF3I,
EIF3L, EIF3M, EIF4E2, EIF4EBP2, EIF6, ELAC1, ELAC2, ELMOD2, ELMOD3, ELOA, ELOC, ELP2, EMC3, EMC4, EME1, EMG1, ENOX2, ENTR1, ENTREP3, EP400, ERBIN, ERCC3, ERCC5, ERI1, ERI2,
ERICH1, ERLEC1, ERLIN2, ERN1, ERP44, ESCO1, ESF1, ETAA1, ETF1, ETFRF1, EXD3, EXOC1, EXOC2, EXOC5, EXOC7, EXOSC1, EXOSC3, EXOSC6, EXOSC9, EYA3, EZR, F11R, FADD, FAHD1, FAM204A,
FAM50B, FAM76B, FAM8A1, FANCD2, FANCL, FARSA, FASTKD1, FASTKD3, FASTKD4, FASTKD5, FAU, FBL, FBXL9P, FBXO22, FBXO24, FBXO32, FBXO34, FBXO46, FBXW11, FBXW2, FBXW8, FBXW9, FCF1, FDPS, FDX2,
FGF14-IT1, FIBP, FKBP1A, FKBP1A-SDCBP2, FLAD1, FMO5, FRA10AC1, FRG1, FRG1BP, FRMD8, FRS2, FSIP1, FUCA1, FUNDC1, FUS, FYRD1, G2E3, G3BP2, G6PD, GADD45B, GAK, GAR1, GARS1, GATAD1, GATB,
GATC, GCC1, GCC2, GDAP1, GDAP2, GEMIN8, GEMIN8P4, GET4, GFM1, GGA1, GHITM, GIN1, GINS1, GIT2, GLI4, GLIPR1L2, GLT8D1, GMFB, GMPPA, GNAI3, GNL3L, GNPAT, GNPTG, GOLGA1, GOLPH3,
GON4L, GORAB, GOSR1, GPATCH11, GPATCH8, GPS1, GRN, GRWD1, GSPT2, GSTCD, GSTO2, GTF2A1, GTF2A2, GTF2B, GTF2F1, GTF2H1, GTF3C5, GTPBP10, GTPBP4, GTSE1, GUF1, H4C8, HAGH, HARBI1, HARS1,
HARS2, HAUS2, HEATR1, HEBP2, HELB, HELQ, HIF1AN, HIPK1, HLA-E, HMGCL, HMGN5, HMGXB3, HMOX2, HNRNPA1L2, HNRNPA2B1, HNRNPH2, HOTAIRM1, HPS1, HPS6, HSBP1, HSD17B12, HSPA9, HSPE1, HSPE1-MOB4, ID2,
IDE, IDH3B, IFT140, IFT20, IFT38, IFT43, IGHMBP2, IK, IL18, ING4, INTS1, INTS10, INTS12, INTS9, IP6K2, IPO4, IPO7, IPO8, IQGAP3, IRF5, ISCA2, ITCH, ITFG1, ITGB1BP1, ITPA,
JAGN1, JDP2, JMJD8, JPT1, JRK, JRKL, JUNB, KANSL3, KATNIP, KCTD13, KCTD18, KDM5A, KDM5C, KIAA0586, KIAA0825, KIF14, KLHDC3, KLHDC4, KLHL2, KLHL20, KLHL28, KRABD4, KRABD5, KRCC1, KRI1,
KXD1, KYAT3, LACTB2, LARP4, LARS1, LCMT2, LEMD2, LEMD3, LENG8, LEPROTL1, LETM1, LIN7C, LINC00265, LINC00313, LIPA, LMBRD2, LOH12CR2, LONP2, LPIN3, LPXN, LRRC23, LRRC47, LRRC49, LRRC57, LRWD1,
LSM3, LTN1, LTO1, LTV1, LUC7L, LXN, LYAR, LYSMD1, M6PR, MADD, MAFK, MAGED1, MAGOHB, MAK16, MAN2B2, MANBAL, MAP1LC3B, MAP3K7, MAPK1IP1L, MAPKAP1, MARF1, MARS1, MBTPS2, MCAT, MCM4,
MCM8, MCPH1, MCTS1, MDM4, MED10, MED15, MED18, MED30, MED4, MED6, MED8, METTL18, METTL2B, METTL3, METTL4, METTL6, MFAP1, MFN1, MGAT1, MICOS10, MICU2, MIEF1, MIMS1, MINDY3, MIPEP,
MIR1539, MIR3124, MIR3175, MIR320A, MIR3655, MIR3928, MIR4453HG, MIR4515, MIR4519, MIS18BP1, MITD1, MLX, MLYCD, MMUT, MNS1, MOB1A, MOGS, MON2, MORC3, MPZL3, MRE11, MRM1, MRM2, MRM3, MRPL10,
MRPL21, MRPL24, MRPL27, MRPL28, MRPL3, MRPL30, MRPL35, MRPL38, MRPL43, MRPL44, MRPL47, MRPL49, MRPL50, MRPL52, MRPL54, MRPL58, MRPS11, MRPS14, MRPS18A, MRPS18C, MRPS21, MRPS23, MRPS31, MRPS34, MRPS35,
MTCH1, MTERF1, MTERF4, MTF1, MTFR1L, MTFR2, MTHFR, MTMR14, MTMR9, MTPAP, MTRF1, MTRF1L, MTRR, MTX3, MUL1, MYBBP1A, MZT1, NAA20, NAA38, NAGLU, NAPA, NARF, NASP, NAXD, NBAS,
NCBP1, NDC1, NDC80, NDUFA2, NDUFAF1, NDUFB6, NDUFB7, NDUFB9, NDUFS4, NDUFS7, NEK11, NEK8, NEK9, NEMF, NEURL2, NF1, NFS1, NGDN, NGRN, NHP2, NICN1, NIF3L1, NIPA2, NKAP, NMT1,
NOB1, NOC3L, NOC4L, NOL10, NOL12, NOL6, NOL7, NOLC1, NOM1, NOP10, NOP53, NOSIP, NPC1, NQO1, NR1H2, NR2C2AP, NSA2, NSL1, NSUN3, NSUN5, NSUN6, NTHL1, NUBP1, NUBPL, NUDCD3,
NUDT1, NUDT13, NUDT22, NUDT9, NUF2, NUP107, NUP214, NUP35, NUP54, OBI1, ODF2, OFD1, OGG1, OMA1, OPA1, ORC3, ORC5, ORMDL1, ORMDL2, OSBP, OSBPL7, OSBPL8, OSTM1, OTUD7B, PABIR2,
PAFAH2, PAIP2, PALB2, PARL, PARN, PARS2, PCDHB2, PCED1A, PDCD2, PDCD7, PDCL3, PDF, PDRG1, PET117, PEX12, PEX26, PEX3, PEX6, PFDN5, PGAP3, PGBD4, PHAX, PHB1, PHB2, PHF20L1,
PHYKPL, PIBF1, PICK1, PIGC, PIGF, PIGG, PIGH, PIGL, PIGM, PIH1D1, PIH1D2, PIP4K2C, PKIG, PLA2G6, PLEKHA1, PLEKHM1P1, PLK4, PLPBP, PMM2, PMPCA, PMS2, PMS2P3, PNN, PNPLA2, PNPO,
PNPT1, POGLUT1, POLD3, POLD4, POLDIP2, POLI, POLK, POLR1C, POLR2B, POLR2C, POLR2F, POLR2H, POLR2J2, POLR2J4, POLR2M, POLR3C, POLR3H, POM121C, POP5, POP7, PPCDC, PPHLN1, PPIB, PPID, PPIEL,
PPIH, PPIL4, PPP1R15B, PPP1R7, PPP2R3C, PPP2R5E, PRAF2, PRAME, PREPL, PRICKLE2, PRICKLE3, PRIM2, PRKAB1, PRKCSH, PRKDC, PRKRIP1, PRMT7, PRORSD1P, PROSER1, PRPF18, PRPF38B, PRPF6, PRPF8, PRR14L, PSMA4,
PSMA6, PSMB1, PSMB4, PSMC1, PSMC3, PSMD10, PSMD13, PSMD4, PSMD6, PSMD9, PSME3, PTCD1, PTER, PTGR2, PTGS2, PTK2B, PTPN1, PTPN11, PTS, PUM3, PWP1, PWP2, RAB2A, RAB34, RAB3GAP2,
RAB5A, RAB6A, RAB7A, RAB8A, RABEPK, RABGGTB, RABL2A, RABL2B, RABL3, RAD18, RAD23A, RAD50, RAD51, RAD51C, RAD52, RARS1, RARS2, RB1CC1, RBAK, RBM12, RBM19, RBM28, RBM3, RBM34, RBM39,
RBM45, RBM6, RBM7, RBM8A, RBMXL1, RBSN, RCC1, RCE1, RCHY1, RECQL, RECQL5, RELCH, RER1, RETSAT, REXO4, RFT1, RFWD3, RFXANK, RHOT2, RINT1, RMND1, RNASEK, RNF10, RNF113A, RNF121,
RNF123, RNF144B, RNF168, RNF185, RNF216, RNF216P1, RNF25, RNF38, RNGTT, RNMT, RNPC3, RNU11, RNU12, RPA2, RPAP1, RPF1, RPF2, RPGR, RPH3AL, RPL10, RPL10A, RPL11, RPL19, RPL23A, RPL24,
RPL26L1, RPL29, RPL32, RPL34, RPL35, RPL36, RPL36A, RPL36A-HNRNPH2, RPL36AL, RPL37A, RPL38, RPL39, RPL8, RPPH1, RPS10, RPS10-NUDT3, RPS11, RPS13, RPS14, RPS15, RPS16, RPS19BP1, RPS20, RPS26, RPS27,
RPS27L, RPS3A, RPS4X, RPS4Y1, RPS6, RPS6KB2, RPS7, RPSA, RPTOR, RRN3, RRP15, RRS1, RSBN1, RSL1D1, RSPH1, RTCA, RUNDC1, RWDD2B, S100A6, SAAL1, SAE1, SAP30BP, SAP30L-AS1, SAR1A, SAR1B,
SART3, SASS6, SAT1, SBNO2, SCAND2P, SCARNA2, SCFD2, SCNM1, SCO1, SDAD1, SDF4, SDHAF1, SDHAF2, SDHB, SDHD, SDR39U1, SDR42E1, SEC13, SEC14L1, SEC22B, SEC23IP, SEC31A, SECISBP2, SECISBP2L, SEL1L,
SEM1, SEPHS2, SEPTIN10, SEPTIN7P2, SERINC1, SETD6, SETDB1, SETMAR, SF3A1, SF3A3, SF3B5, SGO2, SHC1, SHQ1, SIRT7, SKAP2, SLC1A5, SLC25A16, SLC25A3, SLC25A44, SLC25A51, SLC30A6, SLC30A9, SLC35A5, SLC35E3,
SLC35H1, SLC36A1, SLC38A6, SLC39A11, SLC45A4, SLC7A6OS, SLF1, SLIRP, SLU7, SMAP1, SMAP2, SMARCD2, SMARCE1, SMC2, SMG7-AS1, SMG8, SMUG1, SNAPIN, SNF8, SNHG11, SNHG20, SNHG3, SNIP1, SNRNP27, SNRPA1,
SNRPB2, SNRPD1, SNRPD2, SNRPD3, SNU13, SNW1, SNX14, SNX19, SNX3, SOX4, SP100, SPAG5, SPAG8, SPATA4, SPC25, SPG11, SPG21, SPHK2, SPNS1, SPPL2A, SPRYD3, SPTLC1, SPTLC2, SRBD1, SRFBP1,
SRP19, SRP72, SRPRA, SRRM2, SRSF1, SRSF4, SRSF5, SRSF9, SSNA1, SSR2, STAMBP, STARD7, STAT2, STK11IP, STK16, STK25, STK36, STOML1, STOML2, STX18, STX18-AS1, STXBP2, STYXL1, SUB1, SUMF2,
SUMO1, SUPT7L, SURF1, SURF2, SURF6, SWT1, SYAP1, SYCE3, SYF2, SYNJ1, SYPL1, SYS1, SYS1-DBNDD2, SZT2, TAB3, TACO1, TAF11, TAF12, TAF13, TAF1A, TAF1B, TAF1C, TAF1D, TAF2, TAMM41,
TANGO6, TASP1, TATDN1, TATDN3, TBC1D19, TBC1D22A, TBC1D23, TBCD, TBCE, TBCEL, TBP, TCEA1, TCOF1, TCP1, TDG, TDP2, TECPR1, TENT5A, TERC, TERF2, TEX10, TFB2M, TFG, TFIP11, TGDS,
THAP1, THAP5, THAP6, THBD, THOC5, THSD1P1, THUMPD3, TIAL1, TIMM10, TIMM10B, TIMM17A, TIMM8B, TIMM9, TIMMDC1, TINF2, TIPARP, TLN1, TM9SF1, TMBIM6, TMED3, TMEM101, TMEM102, TMEM120A, TMEM126B, TMEM127,
TMEM161B, TMEM167A, TMEM167B, TMEM18, TMEM184C, TMEM208, TMEM234, TMEM33, TMEM59, TMEM60, TMEM67, TMEM69, TMF1, TMX1, TNFAIP1, TNS2, TOMM22, TOMM5, TOMM7, TOMM70, TOP3B, TOPBP1, TOR1A, TOR1B, TOX4,
TP53RK, TPD52L2, TPK1, TPP1, TPRKB, TRAFD1, TRAIP, TRAPPC1, TRAPPC12, TRAPPC2, TRAPPC6B, TRAPPC8, TRIAP1, TRIM11, TRIM4, TRIM6-TRIM34, TRIM68, TRIP4, TRMT1, TRMT10B, TRMT1L, TRMT2A, TRMT5, TRMT6, TRMT61A,
TRNAU1AP, TRNT1, TRPT1, TRUB1, TSC22D4, TSFM, TSNAX, TSNAX-DISC1, TTC1, TTC14, TTC17, TTC23L, TTC31, TTC32, TTF1, TTPAL, TUBGCP4, TUFM, TUSC2, TUT1, TXNDC12, TXNDC9, TXNL1, TYW2, TYW3,
U2SURP, UBA6-DT, UBE2E1, UBE2L3, UBE4A, UBL5, UBL7, UBLCP1, UBOX5, UBR7, UBXN1, UBXN2B, UBXN4, UBXN8, UCK1, UEVLD, UGGT1, UHRF2, UIMC1, UNC45A, UNC50, UNK, UPF2, URM1, USF1,
USO1, USP11, USP24, USP30, USP33, USP38, USP39, USP8, USPL1, UTP14A, UTP20, UTP23, UTP25, UTP3, UTP4, UTP6, VAC14, VCF1, VCPKMT, VMA12, VMA21, VPS11, VPS16, VPS18, VPS25,
VPS26C, VPS37C, VPS39, VPS41, VPS4B, VPS50, VPS53, VPS72, VPS8, VTRNA1-2, VTRNA1-3, VWA8, WASHC2A, WASHC2C, WASHC3, WDFY2, WDPCP, WDR11, WDR17, WDR24, WDR25, WDR3, WDR35, WDR36, WDR53,
WDR55, WDR83OS, WDR93, WRAP73, WWOX, XPC, XRCC2, XRCC4, XRCC5, YBEY, YIPF1, YIPF2, YIPF3, YIPF5, YJU2, YJU2B, YKT6, YME1L1, YRDC, ZBED11, ZBED8L, ZBTB11, ZBTB17, ZBTB24, ZBTB26,
ZBTB4, ZBTB49, ZC3H10, ZC3H13, ZC3H15, ZC3H3, ZC3HAV1, ZC3HC1, ZCCHC9, ZCRB1, ZDHHC13, ZER1, ZFAND2A, ZFC3H1, ZFP36L1, ZFPL1, ZFYVE1, ZFYVE27, ZKSCAN3, ZKSCAN4, ZMPSTE24, ZNF107, ZNF112, ZNF138, ZNF140,
ZNF141, ZNF142, ZNF148, ZNF155, ZNF16, ZNF169, ZNF175, ZNF182, ZNF197, ZNF202, ZNF205, ZNF211, ZNF222, ZNF224, ZNF225, ZNF227, ZNF230, ZNF234, ZNF235, ZNF251, ZNF252P, ZNF254, ZNF26, ZNF264, ZNF266,
ZNF267, ZNF268, ZNF274, ZNF277, ZNF283, ZNF284, ZNF285, ZNF3, ZNF300, ZNF317, ZNF324B, ZNF331, ZNF333, ZNF33B, ZNF397, ZNF398, ZNF408, ZNF417, ZNF425, ZNF430, ZNF431, ZNF432, ZNF449, ZNF45, ZNF461,
ZNF485, ZNF490, ZNF512, ZNF525, ZNF528, ZNF530, ZNF548, ZNF549, ZNF552, ZNF564, ZNF572, ZNF575, ZNF576, ZNF582, ZNF585A, ZNF585B, ZNF586, ZNF587, ZNF593, ZNF594, ZNF595, ZNF599, ZNF605, ZNF611, ZNF619,
ZNF621, ZNF622, ZNF629, ZNF669, ZNF670, ZNF670-ZNF695, ZNF674, ZNF675, ZNF684, ZNF689, ZNF692, ZNF707, ZNF708, ZNF724, ZNF761, ZNF765, ZNF780B, ZNF79, ZNF813, ZNF830, ZNF84, ZNF845, ZNF846, ZNF92, ZNHIT2,
ZNHIT6, ZPR1, ZRANB2, ZSCAN12, ZSCAN16, ZSCAN20, ZSCAN21, ZSCAN32, ZSCAN9, ZWILCH, ZZEF1
